GO term: positive regulation of substrate adhesion-dependent cell spreading
Species: Dictyostelium discoideum
Database: Gene Ontology annotations
Description: Any process that activates or increases the frequency, rate or extent of substrate adhesion-dependent cell spreading.
Identifier: GO:1900026
Synonyms: positive regulation of cell spreading during cell substrate adhesion; positive regulation of substrate adhesion dependent cell spreading; up regulation of cell spreading during cell substrate adhesion; up regulation of substrate adhesion dependent cell spreading
Parent terms: is a positive regulation of cell-substrate adhesion; is a regulation of substrate adhesion-dependent cell spreading
Regulates: positively regulates substrate adhesion-dependent cell spreading
Aspect: biological process
Evidence codes: IDA direct assay; IMP mutant phenotype

Genes annotated directly (2):
- rapA (Ras GTPase): involved in, IDA PMID:34413965
- rapB (Ras GTPase): involved in, IMP PMID:38884692
